GO term: intermembrane lipid transporter complex
Species: Danio rerio
Database: Gene Ontology annotations
Description: A protein complex that mediates the transport of lipids between membranes, in which a lipid molecule or molecules is transferred through an aqueous phase from the outer leaflet of a donor membrane to the outer leaflet of an acceptor membrane.
Identifier: GO:7770015
Parent terms: is a transporter complex
Aspect: cellular component
Evidence codes: IEA electronic annotation

Genes annotated directly (3):
- osbpl10b (oxysterol binding protein-like 10b): part of, IEA
- osbpl11 (oxysterol binding protein-like 11): part of, IEA
- osbpl10a (oxysterol binding protein-like 10a): part of, IEA
